Slc46a1
Mus musculus, miEAA, NPInter mature

microRNAs (5):
mmu-miR-1192, mmu-miR-495-3p, mmu-miR-500-3p, mmu-miR-29b-3p, mmu-miR-29c-3p
